GO term: S100 protein binding
Species: Mus musculus
Database: Gene Ontology annotations
Description: Binding to a S100 protein. S100 is a small calcium and zinc binding protein produced in astrocytes that is implicated in Alzheimer's disease, Down Syndrome and ALS.
Identifier: GO:0044548
Synonyms: S100 binding
Parent terms: is a protein binding
Aspect: molecular function
Evidence codes: IBA biological aspect of ancestor; IEA electronic annotation; IPI physical interaction; ISO sequence orthology; ISS sequence or structural similarity

Genes annotated directly (8):
- Ager (advanced glycosylation end product-specific receptor): enables, IPI with UniProtKB:P31151 PMID:18606705; ISO; IEA
- Anxa11 (annexin A11): enables, ISS; IEA; ISO
- Cacybp (calcyclin binding protein): enables, IEA
- Fgf1 (fibroblast growth factor 1): enables, ISS; IEA; ISO
- S100a1 (S100 calcium binding protein A1): enables, IBA; ISO
- S100a11 (S100 calcium binding protein A11): enables, IBA; IEA; ISO
- S100a6 (S100 calcium binding protein A6 (calcyclin)): enables, IBA; IEA; ISO
- S100b (S100 protein, beta polypeptide, neural): enables, ISS; IBA; IEA; ISO

Genes annotated directly: enables, IEA; ISO (6):
- Ahnak (AHNAK nucleoprotein)
- Anxa2 (annexin A2)
- Atp2a2 (ATPase, Ca++ transporting, cardiac muscle, slow twitch 2)
- Ezr (ezrin)
- Iqgap1 (IQ motif containing GTPase activating protein 1)
- Kcnk3 (potassium channel, subfamily K, member 3)
